small cauda epididymis
Mus musculus, Mouse Genome Informatics, Mammalian Phenotype annotations of single-gene genotypes

decrease in the average size of the tail of the epididymis

Identifier: MP:0031210
Synonyms: decreased cauda epididymis size; decreased caudal epididymis size; reduced cauda epididymis size; reduced caudal epididymis size
Parent terms: is a abnormal cauda epididymis morphology

Genes whose perturbation gives this phenotype (1):
- Tusc2 (tumor suppressor 2, mitochondrial calcium regulator): Tusc2<tm1Avi>/Tusc2<tm1Avi> PMID:28351997
